Organism: Homo sapiens
Source: Harmonizome dataset Pathway Commons Protein-Protein Interactions
Set type: interacting protein
Association: protein-protein associations from low-throughput or high-throughput protein-protein interaction data
Measurement: association by data aggregation

Genes (276):
BAG6, TP53I3, ACSS2, NCKAP1, PFKFB2, CASP3, PER2, RSU1, TPM3, MDM2, MYL6B, ARCN1, ACTB, STEAP3, KLC4, UBXN1, UBE2O, GPN1, PYGB, PDIA3, PPIA, COASY, SPP1, COPG1, XPOT,
MINPP1, ST13P4, ARHGDIB, TLN1, H2AX, BZW2, MYL12B, IPO5, HUWE1, MAP7, ANXA11, MAX, CAPG, MAPK3, ZW10, MYH11, COG4, XPO5, VPS35, NPM1, GDI1, AP1B1, EZR, FIG4, RBBP6,
PFKM, RAC2, RAB5C, MYH14, CSE1L, TTC39B, SET, MYO1E, TALDO1, MYO1F, COPZ1, SERPINB6, COPS7B, MCL1, NADSYN1, CCDC22, TAGLN2, PLIN3, SERBP1, IKBKG, COPS3, ACTG1, UNC45A, VSNL1, CHFR,
PRKDC, LASP1, C11orf58, MAPK8, PTER, EPB41L2, KPNB1, CAPZA2, ECPAS, XPO7, COG1, RAC1, UBA1, GLMN, MYO6, MSN, KIF5B, PAICS, WDR11, CLTCL1, LDHA, PLCD3, EHD1, ACTA2, ARF1,
PPP2R1A, BZW1, TMPO, ANXA7, SPTBN1, MYL6, PRPS2, APP, ANPEP, RAB11B, SMG1, MX1, CYFIP1, LGALS4, COPS5, VAC14, DCTN2, IKBKE, CLTA, EEF1A1, PHGDH, BABAM2, SEPTIN7, CAND1, NAP1L1,
FANCD2, STRN3, TP53, SEC23A, COPS8, CFL1, NEDD4, DRG1, PLS1, EFHD2, SERPINB1, SNX6, MYO1C, UBQLN1, FNTB, PPIB, TSC22D1, RCC2, RAB10, ARRB1, PCNA, MLC1, EXOC4, SEPTIN9, SUPT16H,
MYH9, ARHGAP1, ASAH1, PFKP, NKX3-1, ESYT1, CUL3, AIMP1, ARFGEF2, RHEB, XRCC5, XPO1, COPS2, DYNC1H1, GPA33, COPB2, STAT1, EPB41, SRP72, BPNT1, MROH1, RAB5B, RACK1, BAG3, UBC,
ATP1A1, PKM, COPS6, LTN1, LAP3, ATP1A2, FLNA, GAPDH, KNTC1, EEF1D, IQGAP2, EGFR, COPA, FANCI, ACSL4, CAPZA1, RAB11A, COPS7A, SEPTIN2, ELMO1, COPB1, SNX2, ENO1, COPS4, PDCD6,
CDK2, GNE, SRC, PIP4K2C, CBS, CLTC, IQGAP3, AP3S1, SRP14, CUL4A, XRCC6, RAN, ALYREF, PLEK2, AGR2, PLK1, HLA-B, OSBP, DBN1, EIF1B, NTPCR, ATP6V1B2, MYO1B, PRDX1, IPO4,
OXSR1, STARD10, PFKL, SMAD2, SCP2, ILF3, COG6, ACTN1, STAT3, SGTA, DNM2, MVB12A, ATM, DTYMK, RAB7A, HMGB1, G6PD, CAPZB, FASN, PRKCA, CUL2, FANCA, DSTN, CES2, CD9,
SRP68, DNAAF5, FUBP1, MYC, OLA1, TBCB, RPLP1, PLA2G4A, PCBP1, SPTAN1, COPG2, FLNC, FLNB, VHL, PDXK, CALM1, TKFC, ANXA2, BCL2L1, LIG4, IQGAP1, SUMO2, ACACA, ATP6V1H, TRIM28,
TNPO1

Set: TPT1
tumor protein, translationally-controlled 1.  (NCBI Entrez Gene Database, 7178)
Link: http://www.ncbi.nlm.nih.gov/gene/7178
